# GGGGGCU

Organism: Homo sapiens
Source: miEAA, miRBase Seed family mature

microRNAs (2):
- hsa-miR-6848-5p
- hsa-miR-6846-5p
